mantle zone of p1Lim
Mus musculus (genes given as human orthologs), Harmonizome dataset Allen Brain Atlas Adult Mouse Brain Tissue Gene Expression Profiles

Set type: tissue
Association: gene-tissue associations by differential expression of gene across tissues
Measurement: gene expression by in situ hybridization

High expression (119):
- IRF6 (interferon regulatory factor 6)
- OR52I2 (olfactory receptor family 52 subfamily I member 2)
- GMNC (geminin coiled-coil domain containing)
- DNAH8 (dynein axonemal heavy chain 8)
- CAVIN4 (caveolae associated protein 4)
- MBOAT1 (membrane bound glycerophospholipid O-acyltransferase 1)
- RNASEH2B (ribonuclease H2 subunit B)
- ANG (angiogenin)
- POC1B (POC1 centriolar protein B)
- TAAR5 (trace amine associated receptor 5)
- GBP6 (guanylate binding protein family member 6)
- PHEX (phosphate regulating endopeptidase X-linked)
- KNTC1 (kinetochore associated 1)
- BTBD16 (BTB domain containing 16)
- PPIE (peptidylprolyl isomerase E)
- ZNF580 (zinc finger protein 580)
- DDX4 (DEAD-box helicase 4)
- CLDND2 (claudin domain containing 2)
- APOC4 (apolipoprotein C4)
- AIRIM (AFG2 interacting ribosome maturation factor)
- OTOP3 (otopetrin 3)
- RWDD3 (RWD domain containing 3)
- SPIN4 (spindlin family member 4)
- OR2B11 (olfactory receptor family 2 subfamily B member 11)
- POLE (DNA polymerase epsilon, catalytic subunit)
- ZBTB6 (zinc finger and BTB domain containing 6)
- ARHGAP19 (Rho GTPase activating protein 19)
- GNRHR (gonadotropin releasing hormone receptor)
- NTN3 (netrin 3)
- FBXL17 (F-box and leucine rich repeat protein 17)
- DMRT1 (doublesex and mab-3 related transcription factor 1)
- IKZF4 (IKAROS family zinc finger 4)
- TMPRSS12 (transmembrane serine protease 12)
- MICOS10 (mitochondrial contact site and cristae organizing system subunit 10)
- RLN3 (relaxin 3)
- MEX3C (mex-3 RNA binding family member C)
- HSF2BP (heat shock transcription factor 2 binding protein)
- UCN (urocortin)
- KRT32 (keratin 32)
- INVS (inversin)
- TMEM45B (transmembrane protein 45B)
- PRMT7 (protein arginine methyltransferase 7)
- HCRTR2 (hypocretin receptor 2)
- LRRC24 (leucine rich repeat containing 24)
- SHD (Src homology 2 domain containing transforming protein D)
- CLSTN3 (calsyntenin 3)
- CAMSAP1 (calmodulin regulated spectrin associated protein 1)
- THADA (THADA armadillo repeat containing)
- DUSP12 (dual specificity phosphatase 12)
- CCDC78 (coiled-coil domain containing 78)
- PNLIPRP1 (pancreatic lipase related protein 1)
- TICAM1 (TIR domain containing adaptor molecule 1)
- LBR (lamin B receptor)
- ZNF502 (zinc finger protein 502)
- BRI3BP (BRI3 binding protein)
- ADGRV1 (adhesion G protein-coupled receptor V1)
- SLFNL1 (schlafen like 1)
- RHBDL2 (rhomboid like 2)
- RIBC1 (RIB43A domain with coiled-coils 1)
- USH2A (usherin)
- GRP (gastrin releasing peptide)
- AWAT2 (acyl-CoA wax alcohol acyltransferase 2)
- MRGPRF (MAS related GPR family member F)
- RIPK1 (receptor interacting serine/threonine kinase 1)
- TH (tyrosine hydroxylase)
- STX5 (syntaxin 5)
- ACTRT3 (actin related protein T3)
- H2AJ (H2A.J histone)
- CLPTM1L (CLPTM1 like)
- TRIM8 (tripartite motif containing 8)
- KLRB1 (killer cell lectin like receptor B1)
- RECQL (RecQ like helicase)
- ST3GAL6 (ST3 beta-galactoside alpha-2,3-sialyltransferase 6)
- ELF2 (E74 like ETS transcription factor 2)
- NID1 (nidogen 1)
- NEURL3 (neuralized E3 ubiquitin protein ligase 3)
- UGT2A2 (UDP glucuronosyltransferase family 2 member A2)
- GDPD1 (glycerophosphodiester phosphodiesterase domain containing 1)
- SMCO1 (single-pass membrane protein with coiled-coil domains 1)
- SLC46A3 (solute carrier family 46 member 3)
- FAM89A (family with sequence similarity 89 member A)
- NRIP2 (nuclear receptor interacting protein 2)
- GRIN2D (glutamate ionotropic receptor NMDA type subunit 2D)
- PTP4A2 (protein tyrosine phosphatase 4A2)
- NPAS1 (neuronal PAS domain protein 1)
- SNTG2 (syntrophin gamma 2)
- GPR141 (G protein-coupled receptor 141)
- INSC (INSC spindle orientation adaptor protein)
- CAPRIN2 (caprin family member 2)
- CREBZF (CREB/ATF bZIP transcription factor)
- IL1B (interleukin 1 beta)
- NELL1 (neural EGFL like 1)
- HSD17B6 (hydroxysteroid 17-beta dehydrogenase 6)
- OPALIN (oligodendrocytic myelin paranodal and inner loop protein)
- PABPC4L (poly(A) binding protein cytoplasmic 4 like)
- TTPA (alpha tocopherol transfer protein)
- PBK (PDZ binding kinase)
- METTL15 (methyltransferase 15, mitochondrial 12S rRNA N4-cytidine)
- ZNF692 (zinc finger protein 692)
- PTPN11 (protein tyrosine phosphatase non-receptor type 11)
- ANKRD44 (ankyrin repeat domain 44)
- WDR38 (WD repeat domain 38)
- LRRCC1 (leucine rich repeat and coiled-coil centrosomal protein 1)
- ZNF334 (zinc finger protein 334)
- CFAP141 (cilia and flagella associated protein 141)
- CFAP20DC (CFAP20 domain containing)
- BPIFB3 (BPI fold containing family B member 3)
- TGFBR1 (transforming growth factor beta receptor 1)
- TRPA1 (transient receptor potential cation channel subfamily A member 1)
- TRPM1 (transient receptor potential cation channel subfamily M member 1)
- TEDDM1 (transmembrane epididymal protein 1)
- TKTL2 (transketolase like 2)
- UNC45B (unc-45 myosin chaperone B)
- RUNDC3B (RUN domain containing 3B)
- TRNT1 (tRNA nucleotidyl transferase 1)
- RNASE10 (ribonuclease A family member 10 (inactive))
- CSTF2 (cleavage stimulation factor subunit 2)
- AGXT2 (alanine--glyoxylate aminotransferase 2)
- ARRDC3 (arrestin domain containing 3)

Low expression (166):
OR5J2, ASTE1, OR1L6, CELA2A, SLC35F4, ORC5, CEP152, QRICH2, SH3BGRL, ACER1, PDE6H, NEUROG2, ALPK2, MMP23B, FEZF1, TIGD4, ESR2, ZNF362, DHRS9, RGSL1, LRIT1, C1orf74, DTL, TMEM107, PCDHGA2,
AGBL1, CCDC42, CCDC80, GGPS1, PGGT1B, DHX40, UBA7, ADAMTS15, OAS2, SDCBP2, ENGASE, NEK6, POLR2G, RPL3L, FBXO48, KIF11, SCN9A, HBP1, RRM2, LY6D, KLF11, ACOT9, SOX6, MYORG, HIVEP3,
ACADM, CRYGB, TBC1D25, ZNF518A, PCDH8, KCTD21, FANK1, AADACL4, ADAMTS6, ARMH1, OR4D6, GRIK4, HOXD4, CA1, ALKBH4, MIOX, PHF21B, COMMD2, UBE2D2, UBE2E1, BOLA1, SLC10A2, DDX3Y, CEBPE, ZNF277,
FARP1, SARDH, PRLHR, HTRA4, APEX2, BCL2A1, GATA6, CSTF2T, SPMIP8, PLA2G2D, ZDHHC18, METTL21C, CTDSPL, TRIM38, GHRH, EPPIN, ASB2, CCDC39, CNEP1R1, SLC35D1, UMODL1, OTOR, SLC44A5, ROCK1, HEATR3,
SP7, DHX29, MYO1E, GLYCTK, METTL23, SERPINB2, RNF7, PTGER3, SNTA1, CHAC2, SEH1L, IL6, PEX11G, SLC30A4, C1orf146, KPNA7, DUSP23, CCT6B, CIMAP1C, SDR42E1, SDF2L1, FREM1, CXorf65, SATB2, KIF17,
FDXR, NEURL1B, MTMR1, PLA2G2F, CCDC27, LY96, TNFRSF11B, ANGEL1, NUF2, CASP8, FOSL2, CHMP2B, LHX6, PRRG1, RABGAP1L, TLE4, PLA2G4F, MARCHF9, ZFP37, PBX1, ADORA2A, LRRK2, TOR1A, VSIG10, LIMS1,
NOTUM, MGAM, CEP57L1, KCNK4, FOXS1, TTC9B, HMGCL, LIMD1, IFI44L, ZDHHC4, CPNE2, MATCAP1, MALSU1, CPSF4L, CFTR, ALPG
